filamentous growth of a population of unicellular organisms in response to chemical stimulus
Candida albicans SC5314, Gene Ontology annotations

The process in which a group of unicellular organisms grow in a threadlike, filamentous shape in response to a chemical stimulus.

Identifier: GO:0036171
Parent terms: is a filamentous growth of a population of unicellular organisms; part of response to chemical
Aspect: biological process
Evidence codes: IGI genetic interaction; IMP mutant phenotype

Genes annotated directly (39):
- ACE2 (DNA-binding transcription factor): acts upstream of or within, IMP PMID:16998073
- BNI1 (formin): acts upstream of or within, IMP PMID:15914538
- CAALFM_C500800CA (dioxygenase): acts upstream of or within, IMP PMID:15728502
- CAT1 (catalase A): acts upstream of or within, IMP PMID:18791036
- CCT8 (chaperonin-containing T-complex subunit): acts upstream of or within, IMP PMID:9846730
- CHO1 (CDP-diacylglycerol-serine O-phosphatidyltransferase): acts upstream of or within, IMP PMID:20132453
- CPH2 (Cph2p): acts upstream of or within, IMP PMID:22365851
- CWT1 (Cwt1p): acts upstream of or within, IMP PMID:19908200
- CYR1 (adenylate cyclase): acts upstream of or within, IMP PMID:21124988; IMP PMID:16856944
- DAC1 (Dac1p): acts upstream of or within, IMP PMID:11705974
- EFG1 (KilA-N domain-containing central transcriptional regulator EFG1): acts upstream of or within, IMP PMID:11290709; IMP PMID:18547332
- ERG1 (squalene monooxygenase): acts upstream of or within, IMP PMID:16246085
- FLO8 (Flo8p): acts upstream of or within, IMP PMID:16267276; IMP PMID:22621896
- GCN2 (serine/threonine-protein kinase): acts upstream of or within, IMP PMID:22406769
- GCN4 (amino acid starvation-responsive transcription factor): acts upstream of or within, IMP PMID:22406769
- GPR1 (Gpr1p): acts upstream of or within, IMP PMID:15667329
- HAP5 (Hap5p): acts upstream of or within, IMP PMID:22365851
- HMS1 (Hms1p): acts upstream of or within, IMP PMID:22365851
- IPT1 (inositolphosphotransferase): acts upstream of or within, IMP PMID:16246085
- MDS3 (Mds3p): acts upstream of or within, IGI with CGD:CAL0003480 PMID:20457806; IMP PMID:20457806
- NDT80 (transcription factor): acts upstream of or within, IMP PMID:20097739
- PCL1 (Pcl1p): acts upstream of or within, IMP PMID:22365851
- PHO85 (cyclin-dependent serine/threonine-protein kinase): acts upstream of or within, IMP PMID:22365851
- PLD1 (phospholipase D): acts upstream of or within, IMP PMID:12384374
- PSD1 (phosphatidylserine decarboxylase 1): acts upstream of or within, IMP PMID:20132453
- PSD2 (phosphatidylserine decarboxylase 2): acts upstream of or within, IMP PMID:20132453
- RAD53 (serine/threonine/tyrosine protein kinase): acts upstream of or within, IMP PMID:17182857
- RAS1 (Ras family GTPase): acts upstream of or within, IMP PMID:20457806; IMP PMID:21908593
- RHB1 (putative GTPase): acts upstream of or within, IMP PMID:19095072
- RIM101 (alkaline-responsive transcriptional regulator): acts upstream of or within, IMP PMID:20457806
- SCH9 (serine/threonine protein kinase): acts upstream of or within, IMP PMID:21335533
- SIT4 (type 2A-related serine/threonine-protein phosphatase): acts upstream of or within, IGI with CGD:CAL0004914 PMID:20457806; IMP PMID:20457806
- STP2 (Stp2p): acts upstream of or within, IMP PMID:22365851
- SUR7 (Sur7p): acts upstream of or within, IMP PMID:18799621
- TPK1 (cAMP-dependent protein kinase catalytic subunit TPK1): acts upstream of or within, IMP PMID:21335533
- TSA1 (thioredoxin peroxidase): acts upstream of or within, IMP PMID:18791036; IGI with CGD:CAF0007120 PMID:16134099
- TSA1B (Tsa1bp): acts upstream of or within, IGI with CGD:CAL0005458 PMID:16134099
- TSC2 (Tsc2p): acts upstream of or within, IMP PMID:19095072
- TUP1 (chromatin-silencing transcriptional regulator): acts upstream of or within, IMP PMID:18424510
